Relations of Homo sapiens PPIA in MSigDB transcription factor motif sets, through Pathway Commons

PPIA has its expression controlled by HNF4A; ZEB1.